# calcium channel complex

Organism: Drosophila melanogaster
Source: Gene Ontology annotations
Aspect: cellular component
Evidence codes: IDA direct assay; IPI physical interaction

An ion channel complex through which calcium ions pass.

Genes annotated directly (6):
- iav (inactive): part of, IDA PMID:36087889
- Orai (orai): part of, IPI PMID:16921385; IDA PMID:31009446
- pain (painless): part of, IDA PMID:18829951
- nan (nanchung): part of, IDA PMID:36087889
- wtrw (water witch): part of, IDA PMID:36087889
- Stim (Stromal interaction molecule): part of, IPI PMID:16921385

Further genes annotated to more specific terms (13):
- Ca-beta (Ca2+-channel-protein-beta-subunit)
- CG4704 (uncharacterized protein)
- cac (cacophony)
- stj (straightjacket)
- MICU3 (Mitochondrial calcium uptake 3)
- Ca-alpha1T (Ca[2+]-channel protein alpha[[1]] subunit T)
- CG16868 (uncharacterized protein)
- Ca-alpha1D (Ca[2+]-channel protein alpha[[1]] subunit D)
- MICU1 (Mitochondrial calcium uptake 1)
- MCU (Mitochondrial calcium uniporter)
- Ca-Ma2d (Ca[2+] channel Muscle-specific alpha2/delta subunit)
- EMRE (Essential MCU regulator)
- stol (stolid)

Identifier: GO:0034704
Parent terms: is a cation channel complex
Child terms with annotated genes: voltage-gated calcium channel complex (8); uniplex complex (5)
